# Epithelial cell, Stomach, Gastric Cancer

Organism: Homo sapiens
Source: CellMarker 2.0
Tissue: Stomach
Condition: Gastric Cancer

Marker genes (7):
- CDH1 (cadherin 1): experiment (PMID 34976204)
- KRT19 (keratin 19): experiment (PMID 34976204)
- MUC5AC (mucin 5AC, oligomeric mucus/gel-forming): experiment (PMID 32060101)
- MUC6 (mucin 6, oligomeric mucus/gel-forming (gene/pseudogene)): experiment (PMID 32060101)
- PGC (progastricsin): experiment (PMID 32060101)
- TFF1 (trefoil factor 1): experiment (PMID 32060101)
- TFF2 (trefoil factor 2): experiment (PMID 32060101)

Cell Ontology: CL:0000066
Papers: Single-Cell Genomic Characterization Reveals the Cellular Reprogramming of the Gastric Tumor Microenvironment. Clinical cancer research : an official journal of the American Association for 2020 (PMID 32060101) | Single-cell RNA sequencing reveals a pro-invasive cancer-associated fibroblast subgroup associated with poor clinical outcomes in patients with gastric cancer. Theranostics 2022 (PMID 34976204)
